# Etl4

Organism: Mus musculus
Source: miEAA, NPInter mature

microRNAs (3):
mmu-miR-1224-5p mmu-miR-326-3p mmu-miR-330-5p
